KARPAS-1106P
Homo sapiens, Harmonizome dataset Sanger Dependency Map Cancer Cell Line Proteomics

cell line derived from lymph node (Klijn et al., Nat. Biotechnol., 2015)

Link: https://cellmodelpassports.sanger.ac.uk/passports/SIDM01011
Set type: cell line
Association: gene-cell line associations by differential expression of genes across cell lines
Measurement: protein expression by mass spectrometry

Higher abundance (100):
- RAP1A (RAP1A, member of RAS oncogene family)
- STAT1 (signal transducer and activator of transcription 1)
- PRPSAP2 (phosphoribosyl pyrophosphate synthetase associated protein 2)
- GRB2 (growth factor receptor bound protein 2)
- STAT2 (signal transducer and activator of transcription 2)
- UBA1 (ubiquitin like modifier activating enzyme 1)
- SLAMF6 (SLAM family member 6)
- RASSF2 (Ras association domain family member 2)
- NTF3 (neurotrophin 3)
- BLOC1S6 (biogenesis of lysosomal organelles complex 1 subunit 6)
- STK4 (serine/threonine kinase 4)
- NECAP2 (NECAP endocytosis associated 2)
- OTULIN (OTU deubiquitinase with linear linkage specificity)
- TMSB4X (thymosin beta 4 X-linked)
- POU3F4 (POU class 3 homeobox 4)
- RABEP2 (rabaptin, RAB GTPase binding effector protein 2)
- TANK (TRAF family member associated NFKB activator)
- RAB3GAP2 (RAB3 GTPase activating non-catalytic protein subunit 2)
- LPXN (leupaxin)
- PRDM10 (PR/SET domain 10)
- SMAP2 (small ArfGAP2)
- PALM2AKAP2 (PALM2 and AKAP2 fusion)
- ITSN2 (intersectin 2)
- RNASEL (ribonuclease L)
- CYP24A1 (cytochrome P450 family 24 subfamily A member 1)
- SERPINB9 (serpin family B member 9)
- LAP3 (leucine aminopeptidase 3)
- UBR5 (ubiquitin protein ligase E3 component n-recognin 5)
- PHF6 (PHD finger protein 6)
- FAS (Fas cell surface death receptor)
- ALG13 (ALG13 UDP-N-acetylglucosaminyltransferase subunit)
- PLGRKT (plasminogen receptor with a C-terminal lysine)
- MBD2 (methyl-CpG binding domain protein 2)
- CYFIP1 (cytoplasmic FMR1 interacting protein 1)
- GRHPR (glyoxylate and hydroxypyruvate reductase)
- STX11 (syntaxin 11)
- CSK (C-terminal Src kinase)
- LIMD2 (LIM domain containing 2)
- EPS15 (epidermal growth factor receptor pathway substrate 15)
- PPP1R9B (protein phosphatase 1 regulatory subunit 9B)
- NFKB1 (nuclear factor kappa B subunit 1)
- NKRF (NFKB repressing factor)
- GMIP (GEM interacting protein)
- TRAFD1 (TRAF-type zinc finger domain containing 1)
- NCF4 (neutrophil cytosolic factor 4)
- CD22 (CD22 molecule)
- PSMD10 (proteasome 26S subunit, non-ATPase 10)
- BPNT1 (3'(2'), 5'-bisphosphate nucleotidase 1)
- BACC1 (BPTF associated chromatin complex component 1)
- CD40 (CD40 molecule)
- ARGLU1 (arginine and glutamate rich 1)
- HDAC1 (histone deacetylase 1)
- LCP1 (lymphocyte cytosolic protein 1)
- WASF2 (WASP family member 2)
- SCFD2 (sec1 family domain containing 2)
- PLS1 (plastin 1)
- RAB8B (RAB8B, member RAS oncogene family)
- PKN1 (protein kinase N1)
- VCPIP1 (valosin containing protein interacting protein 1)
- DNMT1 (DNA methyltransferase 1)
- BRD3 (bromodomain containing 3)
- ATP1A2 (ATPase Na+/K+ transporting subunit alpha 2)
- KDM4B (lysine demethylase 4B)
- CSTF2 (cleavage stimulation factor subunit 2)
- FKBP15 (FKBP prolyl isomerase family member 15)
- CHD1 (chromodomain helicase DNA binding protein 1)
- CCDC126 (coiled-coil domain containing 126)
- LINC00919 (long independently transcribed non-coding RNA 919)
- KATNAL2 (katanin catalytic subunit A1 like 2)
- NFKB2 (nuclear factor kappa B subunit 2)
- MROH2B (maestro heat like repeat family member 2B)
- MS4A1 (membrane spanning 4-domains A1)
- IGBP1 (immunoglobulin binding protein 1)
- CD37 (CD37 molecule)
- AIFM1 (apoptosis inducing factor mitochondria associated 1)
- RFTN1 (raftlin, lipid raft linker 1)
- SWAP70 (switching B cell complex subunit SWAP70)
- DCK (deoxycytidine kinase)
- UBN1 (ubinuclein 1)
- ADA (adenosine deaminase)
- SYNGR2 (synaptogyrin 2)
- QDPR (quinoid dihydropteridine reductase)
- VCP (valosin containing protein)
- NGLY1 (N-glycanase 1)
- ELF1 (E74 like ETS transcription factor 1)
- SLC1A1 (solute carrier family 1 member 1)
- EZR (ezrin)
- ACADM (acyl-CoA dehydrogenase medium chain)
- HUWE1 (HECT, UBA and WWE domain containing E3 ubiquitin protein ligase 1)
- SNX11 (sorting nexin 11)
- RP2 (RP2 activator of ARL3 GTPase)
- PSME2 (proteasome activator subunit 2)
- IGHG3 (immunoglobulin heavy constant gamma 3 (G3m marker))
- ARHGAP17 (Rho GTPase activating protein 17)
- GPRIN1 (G protein regulated inducer of neurite outgrowth 1)
- HSD17B10 (hydroxysteroid 17-beta dehydrogenase 10)
- AKAP17A (A-kinase anchoring protein 17A)
- FNBP1 (formin binding protein 1)
- DNAJA2 (DnaJ heat shock protein family (Hsp40) member A2)
- DENND4A (DENN domain containing 4A)

Lower abundance (100):
- COLGALT1 (collagen beta(1-O)galactosyltransferase 1)
- TSR3 (TSR3 ribosome maturation factor)
- PSAP (prosaposin)
- FLNB (filamin B)
- CRELD2 (CRELD disulfide isomerase 2)
- CHP1 (calcineurin like EF-hand protein 1)
- TUBGCP4 (tubulin gamma complex component 4)
- IVD (isovaleryl-CoA dehydrogenase)
- MLEC (malectin)
- CACNA1F (calcium voltage-gated channel subunit alpha1 F)
- MRPL34 (mitochondrial ribosomal protein L34)
- ARL15 (ARF like GTPase 15)
- SLC29A2 (solute carrier family 29 member 2)
- AK4 (adenylate kinase 4)
- TM9SF1 (transmembrane 9 superfamily member 1)
- HSBP1 (heat shock factor binding protein 1)
- LRRC37A5P (leucine rich repeat containing 37 member A5, pseudogene)
- ACP2 (acid phosphatase 2, lysosomal)
- CXCL11 (C-X-C motif chemokine ligand 11)
- TMED1 (transmembrane p24 trafficking protein 1)
- F11R (F11 receptor)
- POLG2 (DNA polymerase gamma 2, accessory subunit)
- RPUSD3 (RNA pseudouridine synthase D3)
- SMPD4 (sphingomyelin phosphodiesterase 4)
- MRPL9 (mitochondrial ribosomal protein L9)
- SLC25A10 (solute carrier family 25 member 10)
- ATP1A1 (ATPase Na+/K+ transporting subunit alpha 1)
- KRT18 (keratin 18)
- SRBD1 (S1 RNA binding domain 1)
- FAM8A1 (family with sequence similarity 8 member A1)
- VKORC1L1 (vitamin K epoxide reductase complex subunit 1L1)
- EMC1 (ER membrane protein complex subunit 1)
- NIPSNAP1 (nipsnap homolog 1)
- MGST2 (microsomal glutathione S-transferase 2)
- RCN1 (reticulocalbin 1)
- SPTAN1 (spectrin alpha, non-erythrocytic 1)
- VAPB (VAMP associated protein B and C)
- IRF2BP1 (interferon regulatory factor 2 binding protein 1)
- TRIM65 (tripartite motif containing 65)
- GLYCTK (glycerate kinase)
- SLFN11 (schlafen family member 11)
- NHSL1 (NHS like 1)
- ALDH4A1 (aldehyde dehydrogenase 4 family member A1)
- YBX3 (Y-box binding protein 3)
- PDIA3 (protein disulfide isomerase family A member 3)
- SNX4 (sorting nexin 4)
- STAU1 (staufen double-stranded RNA binding protein 1)
- CTNNA1 (catenin alpha 1)
- EXOSC3 (exosome component 3)
- PDLIM2 (PDZ and LIM domain 2)
- GPT2 (glutamic--pyruvic transaminase 2)
- SSBP2 (single stranded DNA binding protein 2)
- CD38 (CD38 molecule)
- CKS1B (CDC28 protein kinase regulatory subunit 1B)
- APP (amyloid beta precursor protein)
- ACSL3 (acyl-CoA synthetase long chain family member 3)
- SUN1 (Sad1 and UNC84 domain containing 1)
- PLBD2 (phospholipase B domain containing 2)
- TXNDC12 (thioredoxin domain containing 12)
- HACD3 (3-hydroxyacyl-CoA dehydratase 3)
- GNA13 (G protein subunit alpha 13)
- TOR1AIP2 (torsin 1A interacting protein 2)
- IL13RA1 (interleukin 13 receptor subunit alpha 1)
- YIPF6 (Yip1 domain family member 6)
- ITK (IL2 inducible T cell kinase)
- PIGT (phosphatidylinositol glycan anchor biosynthesis class T)
- EMC4 (ER membrane protein complex subunit 4)
- PTK2 (protein tyrosine kinase 2)
- ALG5 (ALG5 dolichyl-phosphate beta-glucosyltransferase)
- LHPP (phospholysine phosphohistidine inorganic pyrophosphate phosphatase)
- KBTBD2 (kelch repeat and BTB domain containing 2)
- PLP2 (proteolipid protein 2)
- PRPF18 (pre-mRNA processing factor 18)
- PIP4K2B (phosphatidylinositol-5-phosphate 4-kinase type 2 beta)
- CFTR (CF transmembrane conductance regulator)
- IRF2BP2 (interferon regulatory factor 2 binding protein 2)
- NELFB (negative elongation factor complex member B)
- FNDC3B (fibronectin type III domain containing 3B)
- MSL1 (MSL complex subunit 1)
- C5orf22 (chromosome 5 open reading frame 22)
- OAT (ornithine aminotransferase)
- SOX6 (SRY-box transcription factor 6)
- CHID1 (chitinase domain containing 1)
- PRDX2 (peroxiredoxin 2)
- TMEM201 (transmembrane protein 201)
- CHGA (chromogranin A)
- LMAN1 (lectin, mannose binding 1)
- DAP3 (death associated protein 3)
- SPTBN1 (spectrin beta, non-erythrocytic 1)
- RAE1 (ribonucleic acid export 1)
- PDPR (pyruvate dehydrogenase phosphatase regulatory subunit)
- LOC105374691
- STOM (stomatin)
- GPAA1 (glycosylphosphatidylinositol anchor attachment 1)
- PCYT1A (phosphate cytidylyltransferase 1A, choline)
- SPTLC1 (serine palmitoyltransferase long chain base subunit 1)
- EMC7 (ER membrane protein complex subunit 7)
- ARPC1A (actin related protein 2/3 complex subunit 1A)
- WIPF2 (WAS/WASL interacting protein family member 2)
- ANXA2 (annexin A2)
